# decreased protein level in RNA polymerase II core complex

Organism: Schizosaccharomyces pombe
Source: PomBase single-locus phenotype annotations

A cell phenotype observed in the vegetative growth phase of the life cycle in which the amount of a protein measured in the RNA polymerase II core complex is lower than normal.

Genes whose perturbation gives this phenotype (1):
- rpb3 (DNA-directed RNA polymerase II core subunit Rpb3): rpb3-Ts3-231 (amino_acid_mutation, Not assayed or wild type, cell growth assay) PMID:10503538

Identifier: FYPO:0006812
Synonyms: decreased protein level in RNA polymerase II core complex during vegetative growth; decreased protein level in RNAP II core complex; decreased RNA polymerase II core complex protein level during vegetative growth; reduced protein level in RNA polymerase II core complex
Parent terms: is a abnormal subcellular component during vegetative growth; is a decreased protein level during vegetative growth; is a abnormal protein complex composition
